ABprpa
Caenorhabditis elegans, WormBase anatomy annotations

embryonic cell

Identifier: WBbt:0005915
Parent terms: is a embryonic cell

Genes expressed here (21):
- ceh-43 (Homeobox domain-containing protein;Homeobox protein ceh-43): WBPaper00004947
- mrg-1 (Mortality factor related protein 1): WBPaper00028985
- sdz-33 (F-box associated domain-containing protein sdz-33): WBPaper00024645
- mes-3 (Polycomb protein mes-3): WBPaper00005019
- ten-1 (EGF-like domain-containing protein;Teneurin-1;Tox-GHH domain-containing protein): WBPaper00025239
- elt-6 (Transcription factor elt-6): WBPaper00004833
- sdz-36 (SKN-1 Dependent Zygotic transcript): WBPaper00024645
- cnd-1 (Neurogenic differentiation factor 1): WBPaper00004409; WBPaper00031983
- mls-2 (Homeobox protein mls-2): WBPaper00041013
- sdz-4 (F-box domain-containing protein): WBPaper00024645
- scc-1 (Sister chromatid cohesion protein 1): WBPaper00005937
- pes-1 (Forkhead box protein pes-1): WBPaper00001926
- egl-18 (Putative transcription factor egl-18): WBPaper00004833
- unc-40 (Netrin receptor unc-40): WBPaper00002571
- ref-1 (Regulator of fusion ref-1): WBPaper00027000
- hcp-3 (Histone H3-like centromeric protein hcp-3): uncertain, WBPaper00005281
- plp-1 (Transcriptional activator plp-1): WBPaper00032400
- sun-1 (Sun domain-containing protein 1): WBPaper00006526
- glp-1 (glp-1/Notch intracellular domain): WBPaper00001941
- inx-3 (Innexin-3): WBPaper00005835
- nhr-2 (Nuclear hormone receptor family member nhr-2): WBPaper00002779
